Phenotype: axon morphology variant
Species: Caenorhabditis elegans
Database: WormBase phenotype annotations
Description: Animals display variations in the structure, organization of components, or spatial pattern of the projection that conducts signal away from the cell body, compared to that observed in control animals.
Identifier: WBPhenotype:0000180
Parent terms: is a neurite morphology variant
Child terms with annotated genes: axon trajectory variant (167); axon ultrastructure variant (9); axon branching variant (40); axon termination defective (12); axonal degeneration (4); axon length abnormal (2)

Genes whose perturbation gives this phenotype (24):
- unc-13 (Phorbol ester/diacylglycerol-binding protein unc-13;Protein kinase C): (allele) WBPaper00006029
- unc-25 (Glutamate decarboxylase;Glutamate decarboxylase 1): (allele) WBPaper00006029
- egl-45 (Eukaryotic translation initiation factor 3 subunit A): (allele) WB:WBVar00089875
- hst-6 (Heparan-sulfate 6-O-sulfotransferase): (allele) WBPaper00005236; (allele) WB:WBVar00091572
- hlh-8 (Twist-related protein): (allele) WBPaper00006029
- C25D7.19: (allele) WB:WBVar00143591
- unc-76 (MitMem_reg domain-containing protein;UNC-76): (allele) WB:WBVar00143591
- sek-1 (Dual specificity mitogen-activated protein kinase kinase sek-1): (allele) WBPaper00031872
- unc-43 (Calcium/calmodulin-dependent protein kinase II association-domain domain-containing protein;Calcium/calmodulin-dependent protein kinase type II): (allele) WBPaper00031872
- unc-33 (Amidohydrolase-related domain-containing protein;Protein unc-33): (allele) WB:WBVar00143034
- bub-1 (Mitotic checkpoint serine/threonine-protein kinase bub-1): (allele) WBPaper00033465
- pag-1: (allele) WB:WBVar00088518
- egl-46 (Transcription factor egl-46): (allele) WB:WBVar00089969
- tba-1 (Tubulin alpha chain): (allele) WBPaper00036056
- egl-2 (Potassium voltage-gated channel protein eag): (allele) WBPaper00006029
- C01G10.20: (allele) WB:WBVar00143591
- gex-3 (Membrane-associated protein gex-3): (allele) WBPaper00032090
- rga-8 (Rho-GAP domain-containing protein): (allele) WBPaper00005236; (allele) WB:WBVar00091572
- unc-104 (Kinesin-like protein unc-104): (allele) WBPaper00006029
- unc-75 (RRM domain-containing protein): (allele) WBPaper00006029
- gsk-3 (Glycogen synthase kinase-3): (allele) WB:WBVar00250245
- gcy-22 (Receptor-type guanylate cyclase gcy-22): (allele) WBPaper00033467
- egl-44 (TEA domain-containing protein;Transcription enhancer factor-like protein egl-44): (allele) WB:WBVar00089874
- hmr-1 (Cadherin-related hmr-1): (RNAi) WBPaper00005031

Further genes annotated to more specific terms (197):
adn-1 anc-1 arf-5 asd-2 atat-2 B0041.5 B0041.8 bar-1 btb-4 C01G10.21 C03E10.3 C09D4.1 C17F3.1 C37A5.11 C38C10.3 C48E7.7 capg-1 cdk-8 ced-1 ced-10 ceh-13 ceh-99 cepr-104.1 cfz-2 chtb-1
cic-1 ckr-1 cnd-1 coq-1 cpn-1 cua-1 cup-2 cwn-2 D2007.2 daf-2 delm-2 dex-1 dhs-9 dpy-22 dpy-27 dsbn-1 eak-6 eat-3 egl-19 eif-3.H elpc-1 elpc-3 epg-8 F26B1.8 F26E4.5
F34H10.1 F44E2.4 F47B3.1 F47B3.6 F47G4.14 F54D8.6 F54H12.2 fbxb-93 fsn-1 fzo-1 gei-1 glo-1 glo-4 golg-4 grl-22 ham-3 hmg-3 hse-5 hst-2 hst-3.2 hum-5 hum-7 ina-1 K06A4.15 kal-1
klu-2 lbp-5 lem-3 let-355 let-49 let-526 lin-39 lin-5 lin-59 lpd-3 lrk-1 mab-20 madd-2 mdt-10 mdt-15 mdt-18 mdt-21 mdt-8 mec-1 mec-12 mec-15 mec-17 mec-7 mig-2 mnm-6
mod-5 mop-25.3 nas-5 nmy-2 pde-6 pha-2 ppm-1.A ppm-2 pqn-20 pry-1 pst-1 ptp-3 rack-1 rae-1 rax-4 rhgf-1 rnp-6 rpl-17 rpm-1 rpom-1 sax-3 sax-7 sdn-1 set-25 slc-25A42
slt-1 smd-1 spo-11 spon-1 srf-4 srf-8 srf-9 strd-1 sur-2 syd-1 syd-2 syd-9 syg-1 syx-16 T04C9.2 T08B2.12 T15D6.9 T16G1.5 T24D1.3 T28A8.3 tbx-9 ten-1 tkr-1 trpp-8 uev-3
unc-10 unc-101 unc-112 unc-115 unc-116 unc-119 unc-129 unc-130 unc-14 unc-2 unc-23 unc-34 unc-40 unc-44 unc-5 unc-50 unc-51 unc-52 unc-6 unc-61 unc-62 unc-64 unc-68 unc-69 unc-70
unc-71 unc-73 unc-95 vab-1 W03A5.1 W03D8.8 wdfy-3 wwp-1 Y105E8B.9 Y106G6A.4 Y106G6H.8 Y34D9A.3 Y37H9A.1 Y48G1C.8 Y55D5A.1 Y56A3A.2 Y62F5A.11 Y62F5A.12 ZC262.7 ZC581.9 zfr-1 ZK973.8
